# adhesion and migration, chemotaxis (M91)

Organism: Homo sapiens
Source: Blood transcription modules (Li and others, 2014)

Genes (13):
- ADRB2 (adrenoceptor beta 2)
- ANXA1 (annexin A1)
- CCL19 (C-C motif chemokine ligand 19)
- CCL21 (C-C motif chemokine ligand 21)
- CCL5 (C-C motif chemokine ligand 5)
- CCR5 (C-C motif chemokine receptor 5)
- CCR7 (C-C motif chemokine receptor 7)
- CX3CR1 (C-X3-C motif chemokine receptor 1)
- CXCL13 (C-X-C motif chemokine ligand 13)
- CXCR2 (C-X-C motif chemokine receptor 2)
- F2R (coagulation factor II thrombin receptor)
- PF4 (platelet factor 4)
- PROK2 (prokineticin 2)
